mitotic sister chromatid segregation (GO:0000070)
Homo sapiens, miEAA, GO Annotations indirect mature

microRNAs (776):
hsa-let-7a-5p, hsa-let-7b-5p, hsa-let-7c-5p, hsa-let-7d-5p, hsa-let-7e-5p, hsa-let-7f-5p, hsa-let-7g-5p, hsa-let-7i-5p, hsa-miR-1-3p, hsa-miR-100-5p, hsa-miR-101-3p, hsa-miR-106a-3p, hsa-miR-106a-5p, hsa-miR-106b-5p, hsa-miR-10a-5p, hsa-miR-10b-3p, hsa-miR-1179, hsa-miR-1200, hsa-miR-1202, hsa-miR-1206, hsa-miR-1207-3p, hsa-miR-1207-5p, hsa-miR-122-5p, hsa-miR-1224-3p, hsa-miR-1229-3p,
hsa-miR-1231, hsa-miR-1233-5p, hsa-miR-1236-3p, hsa-miR-124-3p, hsa-miR-1245a, hsa-miR-1245b-3p, hsa-miR-1247-3p, hsa-miR-1250-3p, hsa-miR-1250-5p, hsa-miR-1252-3p, hsa-miR-1260a, hsa-miR-1260b, hsa-miR-1262, hsa-miR-1266-5p, hsa-miR-127-3p, hsa-miR-1271-3p, hsa-miR-1272, hsa-miR-1273h-5p, hsa-miR-1281, hsa-miR-1287-3p, hsa-miR-1287-5p, hsa-miR-1288-5p, hsa-miR-129-1-3p, hsa-miR-129-2-3p, hsa-miR-129-5p,
hsa-miR-1293, hsa-miR-1295a, hsa-miR-1301-3p, hsa-miR-1303, hsa-miR-1304-3p, hsa-miR-1306-5p, hsa-miR-1307-3p, hsa-miR-130a-3p, hsa-miR-130b-3p, hsa-miR-1322, hsa-miR-1324, hsa-miR-133a-5p, hsa-miR-1343-3p, hsa-miR-135a-3p, hsa-miR-140-3p, hsa-miR-143-5p, hsa-miR-144-3p, hsa-miR-1468-3p, hsa-miR-146a-5p, hsa-miR-146b-5p, hsa-miR-148a-3p, hsa-miR-148b-3p, hsa-miR-148b-5p, hsa-miR-149-3p, hsa-miR-149-5p,
hsa-miR-150-5p, hsa-miR-153-5p, hsa-miR-155-5p, hsa-miR-15a-3p, hsa-miR-16-5p, hsa-miR-17-5p, hsa-miR-181a-5p, hsa-miR-181b-2-3p, hsa-miR-181b-3p, hsa-miR-181b-5p, hsa-miR-181c-5p, hsa-miR-181d-5p, hsa-miR-1825, hsa-miR-1827, hsa-miR-183-5p, hsa-miR-186-3p, hsa-miR-186-5p, hsa-miR-187-3p, hsa-miR-188-3p, hsa-miR-18a-3p, hsa-miR-1910-3p, hsa-miR-1911-5p, hsa-miR-1913, hsa-miR-192-3p, hsa-miR-192-5p,
hsa-miR-193b-3p, hsa-miR-196a-3p, hsa-miR-196a-5p, hsa-miR-197-3p, hsa-miR-1976, hsa-miR-199a-5p, hsa-miR-199b-5p, hsa-miR-19a-3p, hsa-miR-19b-3p, hsa-miR-202-3p, hsa-miR-202-5p, hsa-miR-203a-3p, hsa-miR-204-3p, hsa-miR-204-5p, hsa-miR-205-5p, hsa-miR-2053, hsa-miR-2054, hsa-miR-208a-5p, hsa-miR-208b-5p, hsa-miR-20a-3p, hsa-miR-20a-5p, hsa-miR-20b-5p, hsa-miR-21-5p, hsa-miR-210-3p, hsa-miR-211-3p,
hsa-miR-211-5p, hsa-miR-215-3p, hsa-miR-215-5p, hsa-miR-216a-5p, hsa-miR-216b-5p, hsa-miR-217-5p, hsa-miR-219a-1-3p, hsa-miR-22-3p, hsa-miR-22-5p, hsa-miR-221-3p, hsa-miR-222-3p, hsa-miR-224-5p, hsa-miR-2276-3p, hsa-miR-2276-5p, hsa-miR-2355-5p, hsa-miR-2392, hsa-miR-23b-3p, hsa-miR-24-1-5p, hsa-miR-24-2-5p, hsa-miR-24-3p, hsa-miR-2467-3p, hsa-miR-2467-5p, hsa-miR-25-3p, hsa-miR-26a-5p, hsa-miR-26b-5p,
hsa-miR-296-3p, hsa-miR-296-5p, hsa-miR-299-3p, hsa-miR-29a-3p, hsa-miR-301a-3p, hsa-miR-301b-3p, hsa-miR-302c-3p, hsa-miR-302c-5p, hsa-miR-3074-5p, hsa-miR-30b-3p, hsa-miR-30c-1-3p, hsa-miR-30c-2-3p, hsa-miR-30e-5p, hsa-miR-31-3p, hsa-miR-3119, hsa-miR-3120-3p, hsa-miR-3121-3p, hsa-miR-3121-5p, hsa-miR-3122, hsa-miR-3126-5p, hsa-miR-3127-3p, hsa-miR-3127-5p, hsa-miR-3129-3p, hsa-miR-3133, hsa-miR-3134,
hsa-miR-3135a, hsa-miR-3135b, hsa-miR-3145-5p, hsa-miR-3148, hsa-miR-3150b-3p, hsa-miR-3153, hsa-miR-3156-3p, hsa-miR-3156-5p, hsa-miR-3157-5p, hsa-miR-3162-5p, hsa-miR-3163, hsa-miR-3164, hsa-miR-3165, hsa-miR-3168, hsa-miR-3187-3p, hsa-miR-3188, hsa-miR-3189-5p, hsa-miR-3190-3p, hsa-miR-3192-5p, hsa-miR-3194-3p, hsa-miR-3194-5p, hsa-miR-32-5p, hsa-miR-320a-3p, hsa-miR-323b-3p, hsa-miR-324-3p,
hsa-miR-324-5p, hsa-miR-328-3p, hsa-miR-329-3p, hsa-miR-330-3p, hsa-miR-331-3p, hsa-miR-335-3p, hsa-miR-338-3p, hsa-miR-339-5p, hsa-miR-33a-3p, hsa-miR-33b-3p, hsa-miR-340-5p, hsa-miR-342-5p, hsa-miR-34c-3p, hsa-miR-3606-3p, hsa-miR-361-5p, hsa-miR-3612, hsa-miR-3613-3p, hsa-miR-3616-3p, hsa-miR-3616-5p, hsa-miR-362-3p, hsa-miR-3620-3p, hsa-miR-3622a-5p, hsa-miR-363-3p, hsa-miR-363-5p, hsa-miR-3646,
hsa-miR-3650, hsa-miR-3652, hsa-miR-365a-3p, hsa-miR-365b-3p, hsa-miR-3662, hsa-miR-3664-3p, hsa-miR-3665, hsa-miR-3666, hsa-miR-367-3p, hsa-miR-3670, hsa-miR-3671, hsa-miR-3672, hsa-miR-3675-3p, hsa-miR-3679-3p, hsa-miR-3680-3p, hsa-miR-3686, hsa-miR-3689a-3p, hsa-miR-3689b-3p, hsa-miR-3689c, hsa-miR-3689d, hsa-miR-369-3p, hsa-miR-369-5p, hsa-miR-3714, hsa-miR-371a-3p, hsa-miR-371b-3p,
hsa-miR-374a-5p, hsa-miR-374b-5p, hsa-miR-374c-5p, hsa-miR-375-3p, hsa-miR-377-5p, hsa-miR-378a-5p, hsa-miR-378j, hsa-miR-382-5p, hsa-miR-383-3p, hsa-miR-3910, hsa-miR-3913-5p, hsa-miR-3926, hsa-miR-3927-3p, hsa-miR-3927-5p, hsa-miR-3929, hsa-miR-3934-3p, hsa-miR-3934-5p, hsa-miR-3941, hsa-miR-3943, hsa-miR-3972, hsa-miR-3975, hsa-miR-409-3p, hsa-miR-410-3p, hsa-miR-421, hsa-miR-423-3p,
hsa-miR-425-3p, hsa-miR-4252, hsa-miR-4257, hsa-miR-4259, hsa-miR-4263, hsa-miR-4267, hsa-miR-4269, hsa-miR-4271, hsa-miR-4273, hsa-miR-4278, hsa-miR-4279, hsa-miR-4282, hsa-miR-4284, hsa-miR-4288, hsa-miR-4290, hsa-miR-4292, hsa-miR-4295, hsa-miR-4302, hsa-miR-4307, hsa-miR-4314, hsa-miR-4315, hsa-miR-4316, hsa-miR-432-5p, hsa-miR-4323, hsa-miR-4324,
hsa-miR-4325, hsa-miR-4326, hsa-miR-4327, hsa-miR-4329, hsa-miR-4420, hsa-miR-4421, hsa-miR-4422, hsa-miR-4425, hsa-miR-4430, hsa-miR-4433a-3p, hsa-miR-4434, hsa-miR-4435, hsa-miR-4443, hsa-miR-4446-3p, hsa-miR-4446-5p, hsa-miR-4458, hsa-miR-4474-5p, hsa-miR-4477a, hsa-miR-4478, hsa-miR-4483, hsa-miR-4485-5p, hsa-miR-4491, hsa-miR-4492, hsa-miR-4497, hsa-miR-4498,
hsa-miR-4500, hsa-miR-4502, hsa-miR-450a-1-3p, hsa-miR-450b-3p, hsa-miR-450b-5p, hsa-miR-4511, hsa-miR-4516, hsa-miR-4518, hsa-miR-451b, hsa-miR-452-3p, hsa-miR-4524a-3p, hsa-miR-4524b-3p, hsa-miR-4528, hsa-miR-4530, hsa-miR-4531, hsa-miR-4534, hsa-miR-4536-5p, hsa-miR-4537, hsa-miR-4539, hsa-miR-454-3p, hsa-miR-454-5p, hsa-miR-455-3p, hsa-miR-455-5p, hsa-miR-4638-5p, hsa-miR-4640-5p,
hsa-miR-4641, hsa-miR-4645-5p, hsa-miR-4646-5p, hsa-miR-4648, hsa-miR-4650-3p, hsa-miR-4654, hsa-miR-4657, hsa-miR-4660, hsa-miR-4664-5p, hsa-miR-4667-3p, hsa-miR-4667-5p, hsa-miR-4668-3p, hsa-miR-4668-5p, hsa-miR-4670-3p, hsa-miR-4671-5p, hsa-miR-4673, hsa-miR-4677-3p, hsa-miR-4677-5p, hsa-miR-4679, hsa-miR-4683, hsa-miR-4687-5p, hsa-miR-4689, hsa-miR-4690-5p, hsa-miR-4691-3p, hsa-miR-4695-5p,
hsa-miR-4696, hsa-miR-4697-3p, hsa-miR-4698, hsa-miR-4700-5p, hsa-miR-4701-3p, hsa-miR-4701-5p, hsa-miR-4708-3p, hsa-miR-4711-3p, hsa-miR-4713-3p, hsa-miR-4716-3p, hsa-miR-4717-5p, hsa-miR-4721, hsa-miR-4722-3p, hsa-miR-4722-5p, hsa-miR-4724-5p, hsa-miR-4725-3p, hsa-miR-4726-5p, hsa-miR-4728-5p, hsa-miR-4735-5p, hsa-miR-4742-3p, hsa-miR-4747-5p, hsa-miR-4755-3p, hsa-miR-4755-5p, hsa-miR-4756-3p, hsa-miR-4758-3p,
hsa-miR-4760-3p, hsa-miR-4760-5p, hsa-miR-4762-5p, hsa-miR-4763-3p, hsa-miR-4763-5p, hsa-miR-4764-5p, hsa-miR-4768-3p, hsa-miR-4768-5p, hsa-miR-4769-5p, hsa-miR-4771, hsa-miR-4772-3p, hsa-miR-4773, hsa-miR-4774-5p, hsa-miR-4775, hsa-miR-4778-3p, hsa-miR-4779, hsa-miR-4780, hsa-miR-4784, hsa-miR-4786-3p, hsa-miR-4786-5p, hsa-miR-4790-3p, hsa-miR-4790-5p, hsa-miR-4793-3p, hsa-miR-4793-5p, hsa-miR-4794,
hsa-miR-4797-5p, hsa-miR-4798-5p, hsa-miR-4799-5p, hsa-miR-483-3p, hsa-miR-484, hsa-miR-485-5p, hsa-miR-495-5p, hsa-miR-496, hsa-miR-497-3p, hsa-miR-498-5p, hsa-miR-5001-3p, hsa-miR-5001-5p, hsa-miR-5003-3p, hsa-miR-5006-3p, hsa-miR-5007-3p, hsa-miR-500a-3p, hsa-miR-500b-3p, hsa-miR-501-3p, hsa-miR-502-3p, hsa-miR-504-3p, hsa-miR-5047, hsa-miR-505-5p, hsa-miR-506-3p, hsa-miR-507, hsa-miR-508-5p,
hsa-miR-5088-3p, hsa-miR-509-3-5p, hsa-miR-5100, hsa-miR-511-3p, hsa-miR-513a-3p, hsa-miR-513c-3p, hsa-miR-515-3p, hsa-miR-5186, hsa-miR-5189-3p, hsa-miR-518a-5p, hsa-miR-5193, hsa-miR-5196-3p, hsa-miR-5196-5p, hsa-miR-5197-5p, hsa-miR-519a-3p, hsa-miR-519b-3p, hsa-miR-519c-3p, hsa-miR-519d-3p, hsa-miR-519d-5p, hsa-miR-519e-3p, hsa-miR-520a-5p, hsa-miR-520d-5p, hsa-miR-520f-3p, hsa-miR-524-5p, hsa-miR-525-5p,
hsa-miR-526b-3p, hsa-miR-527, hsa-miR-532-3p, hsa-miR-539-5p, hsa-miR-544b, hsa-miR-548a-5p, hsa-miR-548ab, hsa-miR-548ad-5p, hsa-miR-548ae-3p, hsa-miR-548ae-5p, hsa-miR-548ah-3p, hsa-miR-548aj-3p, hsa-miR-548aj-5p, hsa-miR-548ak, hsa-miR-548am-3p, hsa-miR-548am-5p, hsa-miR-548an, hsa-miR-548ao-5p, hsa-miR-548ap-5p, hsa-miR-548aq-3p, hsa-miR-548aq-5p, hsa-miR-548ar-5p, hsa-miR-548as-5p, hsa-miR-548au-5p, hsa-miR-548av-3p,
hsa-miR-548aw, hsa-miR-548ax, hsa-miR-548ay-5p, hsa-miR-548az-5p, hsa-miR-548b-3p, hsa-miR-548b-5p, hsa-miR-548bb-5p, hsa-miR-548c-5p, hsa-miR-548d-5p, hsa-miR-548f-5p, hsa-miR-548g-3p, hsa-miR-548g-5p, hsa-miR-548h-5p, hsa-miR-548i, hsa-miR-548j-3p, hsa-miR-548j-5p, hsa-miR-548m, hsa-miR-548n, hsa-miR-548o-5p, hsa-miR-548s, hsa-miR-548t-5p, hsa-miR-548w, hsa-miR-548x-3p, hsa-miR-548x-5p, hsa-miR-548y,
hsa-miR-550a-3-5p, hsa-miR-550a-5p, hsa-miR-552-3p, hsa-miR-552-5p, hsa-miR-557, hsa-miR-5571-5p, hsa-miR-5582-3p, hsa-miR-5582-5p, hsa-miR-5583-3p, hsa-miR-5583-5p, hsa-miR-5584-3p, hsa-miR-5585-5p, hsa-miR-5586-3p, hsa-miR-5586-5p, hsa-miR-5587-5p, hsa-miR-5588-3p, hsa-miR-5589-3p, hsa-miR-5589-5p, hsa-miR-559, hsa-miR-564, hsa-miR-5680, hsa-miR-5683, hsa-miR-5690, hsa-miR-5692a, hsa-miR-5692b,
hsa-miR-5692c, hsa-miR-5693, hsa-miR-5696, hsa-miR-5698, hsa-miR-5699-3p, hsa-miR-5699-5p, hsa-miR-5702, hsa-miR-5703, hsa-miR-5704, hsa-miR-571, hsa-miR-573, hsa-miR-576-5p, hsa-miR-577, hsa-miR-579-3p, hsa-miR-588, hsa-miR-590-3p, hsa-miR-593-5p, hsa-miR-603, hsa-miR-605-5p, hsa-miR-6076, hsa-miR-6077, hsa-miR-6080, hsa-miR-6082, hsa-miR-6083, hsa-miR-6086,
hsa-miR-6089, hsa-miR-609, hsa-miR-6124, hsa-miR-615-3p, hsa-miR-6165, hsa-miR-619-5p, hsa-miR-623, hsa-miR-625-5p, hsa-miR-626, hsa-miR-627-3p, hsa-miR-627-5p, hsa-miR-632, hsa-miR-633, hsa-miR-637, hsa-miR-638, hsa-miR-642a-5p, hsa-miR-6499-3p, hsa-miR-6499-5p, hsa-miR-650, hsa-miR-6504-3p, hsa-miR-6506-5p, hsa-miR-6507-3p, hsa-miR-6510-5p, hsa-miR-6511a-3p, hsa-miR-6511a-5p,
hsa-miR-6511b-3p, hsa-miR-6512-3p, hsa-miR-6513-5p, hsa-miR-6515-3p, hsa-miR-6515-5p, hsa-miR-6516-5p, hsa-miR-653-3p, hsa-miR-654-3p, hsa-miR-655-3p, hsa-miR-657, hsa-miR-660-3p, hsa-miR-664a-3p, hsa-miR-664a-5p, hsa-miR-664b-3p, hsa-miR-665, hsa-miR-6715a-3p, hsa-miR-6715b-3p, hsa-miR-6715b-5p, hsa-miR-6720-5p, hsa-miR-6722-5p, hsa-miR-6727-3p, hsa-miR-6731-5p, hsa-miR-6732-5p, hsa-miR-6733-3p, hsa-miR-6733-5p,
hsa-miR-6734-3p, hsa-miR-6736-3p, hsa-miR-6736-5p, hsa-miR-6739-3p, hsa-miR-6739-5p, hsa-miR-6741-3p, hsa-miR-6741-5p, hsa-miR-6745, hsa-miR-6746-5p, hsa-miR-6747-3p, hsa-miR-6748-3p, hsa-miR-6756-3p, hsa-miR-6756-5p, hsa-miR-6757-5p, hsa-miR-6759-3p, hsa-miR-6766-5p, hsa-miR-6769a-3p, hsa-miR-6771-5p, hsa-miR-6773-3p, hsa-miR-6777-3p, hsa-miR-6778-3p, hsa-miR-6778-5p, hsa-miR-6779-5p, hsa-miR-6780a-5p, hsa-miR-6780b-5p,
hsa-miR-6782-3p, hsa-miR-6782-5p, hsa-miR-6783-3p, hsa-miR-6784-3p, hsa-miR-6785-5p, hsa-miR-6787-3p, hsa-miR-6788-3p, hsa-miR-6788-5p, hsa-miR-6791-3p, hsa-miR-6791-5p, hsa-miR-6793-3p, hsa-miR-6794-3p, hsa-miR-6794-5p, hsa-miR-6796-3p, hsa-miR-6797-3p, hsa-miR-6798-5p, hsa-miR-6799-5p, hsa-miR-6801-5p, hsa-miR-6804-3p, hsa-miR-6804-5p, hsa-miR-6805-5p, hsa-miR-6807-3p, hsa-miR-6807-5p, hsa-miR-6808-5p, hsa-miR-6809-3p,
hsa-miR-6813-3p, hsa-miR-6814-5p, hsa-miR-6815-3p, hsa-miR-6820-3p, hsa-miR-6823-5p, hsa-miR-6825-5p, hsa-miR-6827-5p, hsa-miR-6829-3p, hsa-miR-6831-5p, hsa-miR-6832-3p, hsa-miR-6833-3p, hsa-miR-6833-5p, hsa-miR-6835-3p, hsa-miR-6836-3p, hsa-miR-6839-5p, hsa-miR-6840-3p, hsa-miR-6845-3p, hsa-miR-6847-3p, hsa-miR-6849-3p, hsa-miR-6851-5p, hsa-miR-6854-5p, hsa-miR-6858-5p, hsa-miR-6862-3p, hsa-miR-6864-3p, hsa-miR-6865-3p,
hsa-miR-6869-5p, hsa-miR-6871-3p, hsa-miR-6873-3p, hsa-miR-6873-5p, hsa-miR-6874-3p, hsa-miR-6875-3p, hsa-miR-6875-5p, hsa-miR-6876-3p, hsa-miR-6878-5p, hsa-miR-6879-3p, hsa-miR-6880-5p, hsa-miR-6883-3p, hsa-miR-6883-5p, hsa-miR-6884-5p, hsa-miR-6886-3p, hsa-miR-6890-3p, hsa-miR-6892-3p, hsa-miR-6893-5p, hsa-miR-6895-5p, hsa-miR-7-1-3p, hsa-miR-7-2-3p, hsa-miR-7106-5p, hsa-miR-7151-3p, hsa-miR-7153-5p, hsa-miR-7155-5p,
hsa-miR-7156-5p, hsa-miR-7158-3p, hsa-miR-7161-3p, hsa-miR-744-5p, hsa-miR-759, hsa-miR-762, hsa-miR-765, hsa-miR-766-3p, hsa-miR-766-5p, hsa-miR-767-5p, hsa-miR-769-3p, hsa-miR-769-5p, hsa-miR-7703, hsa-miR-7845-5p, hsa-miR-7975, hsa-miR-7977, hsa-miR-8055, hsa-miR-8061, hsa-miR-8063, hsa-miR-8068, hsa-miR-8079, hsa-miR-8081, hsa-miR-8082, hsa-miR-8085, hsa-miR-8089,
hsa-miR-8485, hsa-miR-873-3p, hsa-miR-874-3p, hsa-miR-874-5p, hsa-miR-877-3p, hsa-miR-877-5p, hsa-miR-885-3p, hsa-miR-885-5p, hsa-miR-887-5p, hsa-miR-891a-3p, hsa-miR-891b, hsa-miR-892a, hsa-miR-92a-1-5p, hsa-miR-92a-3p, hsa-miR-92b-3p, hsa-miR-93-3p, hsa-miR-93-5p, hsa-miR-937-5p, hsa-miR-940, hsa-miR-942-3p, hsa-miR-944, hsa-miR-95-5p, hsa-miR-98-5p, hsa-miR-99a-3p, hsa-miR-99a-5p,
hsa-miR-99b-3p
